Organism: Homo sapiens
Source: miEAA, GO Annotations indirect mature

microRNAs (23):
- hsa-miR-6758-5p
- hsa-miR-127-5p
- hsa-miR-6873-5p
- hsa-miR-4311
- hsa-miR-7106-5p
- hsa-miR-6876-5p
- hsa-miR-4756-5p
- hsa-miR-548s
- hsa-miR-6849-3p
- hsa-miR-4786-5p
- hsa-miR-4739
- hsa-miR-3190-5p
- hsa-miR-3202
- hsa-miR-3926
- hsa-miR-6127
- hsa-miR-4476
- hsa-miR-6129
- hsa-miR-766-5p
- hsa-miR-1321
- hsa-miR-6856-5p
- hsa-miR-6133
- hsa-miR-6130
- hsa-miR-4510

microRNA set: compact myelin (GO:0043218)
